positive regulation of cell cycle
Mus musculus, miEAA, miRPathDB GO Biological process mature

microRNAs (12):
mmu-miR-135a-5p, mmu-miR-135b-5p, mmu-miR-142a-5p, mmu-miR-1a-3p, mmu-miR-206-3p, mmu-miR-222-3p, mmu-miR-23a-3p, mmu-miR-23b-3p, mmu-miR-3078-5p, mmu-miR-511-5p, mmu-miR-532-5p, mmu-miR-582-5p
